Phenotype: sperm duct
Species: Danio rerio
Database: ZFIN single-gene phenotypes, by affected structure or process
Description: Is a duct part of the testis that carries sperm and fluid to the cloaca.
Identifier: ZFA:0001268
Synonyms: efferent duct; efferent tubule; sperm ducts
Parent terms: is a anatomical entity; is a duct; part of testis
Aspect: zebrafish anatomy

Genes whose perturbation gives this phenotype (3):
- imo: (sperm absent) imo<t30312/t30312> ZDB-PUB-110602-17
- sycp1 (synaptonemal complex protein 1): (sperm absent) sycp1<t32228/t32228> ZDB-PUB-110602-17
- sycp2 (synaptonemal complex protein 2): (sperm absent) sycp2<t31556/t31556> ZDB-PUB-110602-17
